Relations of Homo sapiens EPN2 in curated interaction databases, through Pathway Commons

EPN2 interacts with ACE2 (BioGRID) [PMID 34709727]; AP2B1 (BioGRID) [PMID 34079125]; APOE (BioGRID) [PMID 21163940]; ARHGAP18 (BioGRID) [PMID 35271311]; ARRDC1 (IntAct/BioGRID) [PMID 32296183]; ARRDC2 (IntAct/BioGRID) [PMID 32296183]; ARRDC3 (IntAct/BioGRID) [PMID 32296183]; ATG9A (BioGRID) [PMID 34369648]; ATXN1 (IntAct/BioGRID) [PMID 32296183]; CDH1 (BioGRID) [PMID 25468996]; CDIP1 (IntAct/BioGRID) [PMID 32296183]; CFTR (IntAct) [PMID 36012204]; CLTA (BioGRID) [PMID 34079125, 35271311]; CLTB (BioGRID) [PMID 34079125]; CLTC (BioGRID/HPRD) [PMID 10567358]; DAZAP2 (IntAct/BioGRID) [PMID 32296183]; DIRAS3 (BioGRID) [PMID 34079125]; DPP4 (BioGRID) [PMID 34709727]; EBAG9 (BioGRID) [PMID 34079125]; EGFR (IntAct/BioGRID) [PMID 35384245]; EIF3E (IntAct/BioGRID) [PMID 32296183]; ENTREP1 (IntAct) [PMID 34927784]; EPHA2 (IntAct/BioGRID) [PMID 33961781, 35384245]; EPN3 (IntAct/BioGRID) [PMID 26186194, 28514442, 33961781]; EPS15 (BIND/HPRD) [PMID 9303539, 10567358].
EPN2 interacts with ESR1 (IntAct/BioGRID) [PMID 31527615]; ESR2 (BioGRID) [PMID 29509190]; FAIM2 (IntAct/BioGRID) [PMID 32296183]; FAM168A (IntAct/BioGRID) [PMID 32296183]; FANCM (IntAct/BioGRID) [PMID 32296183]; FGFR1 (IntAct/BioGRID) [PMID 35384245]; FGFR4 (IntAct/BioGRID) [PMID 35384245]; FHIP1B (IntAct) [PMID 34882091]; GJA1 (BioGRID) [PMID 34079125]; GJD3 (BioGRID) [PMID 34079125]; GTSE1 (IntAct/BioGRID) [PMID 26496610]; H1-10 (BioGRID) [PMID 35271311]; H2AC18 (BioGRID) [PMID 35271311]; H2AC19 (BioGRID) [PMID 35271311]; H2BC5 (BioGRID) [PMID 35271311]; HRAS (IntAct/BioGRID) [PMID 30194290, 30639242]; ITSN1 (BioGRID) [PMID 22558309]; KCNK3 (IntAct) [PMID 36012204]; KCTD10 (BioGRID) [PMID 31280863]; KRAS (IntAct/BioGRID) [PMID 30194290]; LAMP1 (IntAct/BioGRID) [PMID 29568061]; LAMTOR1 (BioGRID) [PMID 34079125]; LAPTM5 (BIND/HPRD) [PMID 15231748]; LITAF (IntAct/BioGRID) [PMID 32296183]; MB21D2 (BioGRID) [PMID 35831314].
EPN2 interacts with MID1 (IntAct/BioGRID) [PMID 32296183]; MID2 (IntAct/BioGRID) [PMID 32296183]; MLANA (IntAct/BioGRID) [PMID 32296183]; MYO6 (IntAct/BioGRID) [PMID 29467281]; NRAS (IntAct) [PMID 30194290]; NSD2 (BioGRID) [PMID 35271311]; OPRD1 (BioGRID) [PMID 28388416]; PARP1 (BioGRID) [PMID 35271311]; PICALM (IntAct) [PMID 31413325]; PIP4P1 (IntAct/BioGRID) [PMID 32296183]; PLEKHB2 (IntAct/BioGRID) [PMID 32296183]; PMEPA1 (IntAct/BioGRID) [PMID 32296183]; PRKAA2 (IntAct/BioGRID) [PMID 32296183]; RAB3IP (IntAct/BioGRID) [PMID 27173435]; RAD50 (BioGRID) [PMID 35271311]; RALBP1 (BioGRID) [PMID 20709745]; RBM47 (BioGRID) [PMID 33961781]; RHOB (BioGRID) [PMID 31871319, 34079125]; RNF11 (BIND/HPRD) [PMID 15231748]; RNF214 (BioGRID) [PMID 35831314]; RNF8 (IntAct/BioGRID) [PMID 32296183]; RPS27A (BioGRID) [PMID 32296183, 35271311]; SMAD1 (IntAct/BioGRID) [PMID 32296183]; SMAP2 (BioGRID) [PMID 29395067]; SMARCA1 (BioGRID) [PMID 35271311].
EPN2 interacts with SPART (IntAct/BioGRID) [PMID 32296183]; STX6 (BioGRID) [PMID 34079125]; STX7 (BioGRID) [PMID 34079125]; TFAP2A (HPRD) [PMID 10567358]; TGOLN2 (IntAct/BioGRID) [PMID 29568061]; THOP1 (IntAct/BioGRID) [PMID 32296183]; TMEM17 (IntAct/BioGRID) [PMID 26638075]; TRIM23 (IntAct/BioGRID) [PMID 32296183]; TRIM26 (IntAct/BioGRID) [PMID 32296183]; TRIM62 (IntAct/BioGRID) [PMID 32296183]; TRIM67 (BioGRID) [PMID 36215168]; TUBA1B (HPRD) [PMID 12750376]; TXLNA (IntAct/BioGRID) [PMID 32296183]; UBA52 (IntAct/BioGRID) [PMID 32296183]; UBB (BioGRID) [PMID 32296183]; UBC (IntAct/BioGRID) [PMID 19285159, 28190767, 31699778, 32296183]; UBQLN2 (BioGRID) [PMID 18199683]; WBP1 (IntAct/BioGRID) [PMID 32296183]; WBP1L (IntAct/BioGRID) [PMID 32296183]; WBP2 (IntAct/BioGRID) [PMID 27578003, 32296183]; YWHAB (IntAct/BioGRID) [PMID 28514442, 33961781]; YWHAG (IntAct/BioGRID/HPRD) [PMID 15324660, 28514442, 33961781]; YWHAH (IntAct/BioGRID) [PMID 28514442, 33961781]; YWHAQ (IntAct/BioGRID) [PMID 28514442, 33961781, 36931259]; YWHAZ (IntAct/BioGRID) [PMID 28514442, 33961781, 36931259].